# CYTOSOLIC RIBOSOME

Organism: Homo sapiens
Source: Enrichr library COMPARTMENTS Curated 2025
Set type: proteins located in a subcellular compartment
Resource: https://compartments.jensenlab.org/Search

Genes (107):
APOD, RPL31, RPS9, RPS4X, RPL23A, RPSA, RPS10, FAU, RPL26, RPL7A, MRPL13, RPL18A, RPL5, EIF2AK4, RPS25, ETF1, RPS5, EIF2A, RPL28, EEF1A1, RPS24, RPL19, RPL10L, RPL12, DHX29,
ASCC2, RPL6, RPL37, RPL38, RPL10A, RPS21, RPS6, RPS13, UBA52, GCN1, RPS17, RPS15, ASCC3, GSPT1, RPL39, RPL22, RPL35A, RPLP2, RPS26, RPS2, RPL8, RPL13A, RPL41, USP32, RPL7,
RPL9, LTN1, RSL24D1, RPS19, ABCE1, RPS27L, RNF14, RPS23, RPS4Y1, RPL27A, RPS3A, RPS15A, RPL35, RPS28, RPL39L, RPL32, RPS16, RPL18, NEMF, RPL36AL, RPS4Y2, RPS11, RPL27, RPS27A, RPL3,
RPL23, RPL26L1, RPS14, RPS20, RPS18, RPL36A, RPL36, RPL29, RPL15, RNF25, RPL30, RPS3, RPL21, RPL37A, HBS1L, PELO, RPS8, RPL7L1, RNF10, RPL4, RPS27, RPL3L, ZNF598, RPL14, RACK1,
RPLP0, RPS7, RPS12, RPLP1, RPL34, RPL11, RPS29
